# Dgcr2

Organism: Mus musculus
Source: miEAA, miRTarBase mature

microRNAs (3):
mmu-miR-324-3p, mmu-miR-340-5p, mmu-miR-149-5p
